LOTEPREDNOL
Homo sapiens, DGIdb

Targets (4):
- ANXA1 (annexin A1): TEND
- NR3C1 (nuclear receptor subfamily 3 group C member 1): agonist; ChEMBL, TEND, TdgClinicalTrial
- AR (androgen receptor): DTC
- NFE2L2 (NFE2 like bZIP transcription factor 2): DTC
